utilization of carbon source: absent (petroselinic acid)
Saccharomyces cerevisiae S288C, Saccharomyces Genome Database phenotype annotations

Parent terms: is a utilization of carbon source: absent

Genes whose perturbation gives this phenotype (1):
- IDP3 (isocitrate dehydrogenase (NADP(+)) IDP3): null, classical genetics, similar results for growth on linoleic acid PMID:9450993; null, classical genetics PMID:9452501
